# NURF complex (GO:0016589)

Organism: Homo sapiens
Source: miEAA, GO Annotations indirect mature

microRNAs (242):
hsa-miR-3174, hsa-miR-4487, hsa-miR-3160-3p, hsa-miR-6883-5p, hsa-miR-3681-3p, hsa-miR-367-3p, hsa-miR-4423-5p, hsa-miR-4701-5p, hsa-miR-4728-5p, hsa-miR-3689a-3p, hsa-miR-3972, hsa-miR-33b-5p, hsa-miR-4257, hsa-miR-450b-5p, hsa-miR-4496, hsa-miR-363-3p, hsa-miR-4701-3p, hsa-miR-4784, hsa-miR-4291, hsa-let-7g-3p, hsa-miR-367-5p, hsa-miR-3133, hsa-miR-30c-1-3p, hsa-miR-924, hsa-miR-3942-5p,
hsa-miR-4317, hsa-miR-3667-5p, hsa-miR-761, hsa-miR-30c-5p, hsa-miR-7158-3p, hsa-miR-3612, hsa-miR-4635, hsa-miR-450a-1-3p, hsa-miR-424-5p, hsa-miR-548s, hsa-miR-4793-3p, hsa-miR-323a-3p, hsa-miR-151a-5p, hsa-miR-2467-3p, hsa-miR-1247-3p, hsa-let-7c-3p, hsa-miR-1304-3p, hsa-miR-93-5p, hsa-miR-6736-3p, hsa-miR-335-5p, hsa-miR-8085, hsa-miR-606, hsa-miR-19b-1-5p, hsa-miR-557, hsa-miR-214-3p,
hsa-miR-6868-3p, hsa-miR-27b-3p, hsa-miR-27a-3p, hsa-miR-1273h-5p, hsa-miR-421, hsa-miR-3913-5p, hsa-miR-4435, hsa-miR-6776-5p, hsa-miR-128-3p, hsa-miR-3686, hsa-miR-542-3p, hsa-miR-24-3p, hsa-miR-6501-5p, hsa-miR-4325, hsa-miR-6787-3p, hsa-let-7e-5p, hsa-miR-190a-3p, hsa-miR-6788-5p, hsa-miR-4649-3p, hsa-miR-99a-5p, hsa-miR-3672, hsa-miR-4261, hsa-miR-149-3p, hsa-miR-431-5p, hsa-miR-1321,
hsa-miR-6785-5p, hsa-miR-20a-5p, hsa-miR-342-3p, hsa-miR-4742-3p, hsa-miR-6720-5p, hsa-miR-3154, hsa-miR-455-3p, hsa-miR-4778-5p, hsa-miR-588, hsa-miR-19b-2-5p, hsa-miR-6131, hsa-miR-4252, hsa-miR-99b-5p, hsa-miR-6731-5p, hsa-miR-4679, hsa-miR-6779-5p, hsa-miR-8055, hsa-miR-493-5p, hsa-miR-17-5p, hsa-miR-6780a-5p, hsa-miR-640, hsa-miR-297, hsa-miR-324-5p, hsa-miR-6893-5p, hsa-miR-5586-3p,
hsa-miR-6805-3p, hsa-miR-383-3p, hsa-miR-1827, hsa-miR-5693, hsa-miR-205-5p, hsa-miR-32-5p, hsa-miR-1183, hsa-miR-607, hsa-miR-1262, hsa-miR-4537, hsa-miR-6894-5p, hsa-miR-5006-5p, hsa-miR-30c-2-3p, hsa-miR-4710, hsa-miR-5092, hsa-miR-92b-3p, hsa-miR-650, hsa-miR-3617-3p, hsa-miR-507, hsa-miR-30a-5p, hsa-miR-3121-3p, hsa-miR-107, hsa-miR-19a-5p, hsa-miR-129-5p, hsa-miR-30b-3p,
hsa-miR-3677-5p, hsa-miR-877-3p, hsa-let-7a-5p, hsa-miR-4722-5p, hsa-miR-6511a-5p, hsa-miR-1277-5p, hsa-miR-186-5p, hsa-miR-8070, hsa-miR-6736-5p, hsa-miR-4724-3p, hsa-miR-6512-3p, hsa-miR-5696, hsa-miR-377-5p, hsa-miR-4294, hsa-miR-4772-3p, hsa-miR-500a-5p, hsa-miR-4766-3p, hsa-miR-204-5p, hsa-miR-3671, hsa-miR-6759-3p, hsa-miR-144-3p, hsa-miR-4642, hsa-miR-100-5p, hsa-miR-423-3p, hsa-miR-887-5p,
hsa-miR-558, hsa-miR-7703, hsa-miR-661, hsa-miR-922, hsa-miR-6513-5p, hsa-miR-222-3p, hsa-miR-1202, hsa-miR-6767-3p, hsa-miR-3187-3p, hsa-miR-3663-5p, hsa-miR-18a-3p, hsa-miR-579-3p, hsa-miR-500a-3p, hsa-miR-221-3p, hsa-miR-4693-3p, hsa-miR-3619-5p, hsa-miR-203b-3p, hsa-miR-1267, hsa-miR-508-5p, hsa-miR-891a-3p, hsa-miR-5691, hsa-miR-3150b-3p, hsa-miR-567, hsa-miR-103a-3p, hsa-miR-30b-5p,
hsa-miR-6808-5p, hsa-miR-216a-3p, hsa-miR-6849-3p, hsa-miR-216a-5p, hsa-miR-25-3p, hsa-miR-30e-3p, hsa-miR-3924, hsa-miR-4284, hsa-let-7a-2-3p, hsa-miR-5011-5p, hsa-miR-5001-3p, hsa-miR-429, hsa-miR-6890-3p, hsa-miR-219b-3p, hsa-miR-7855-5p, hsa-miR-3163, hsa-miR-767-5p, hsa-miR-106a-3p, hsa-miR-524-5p, hsa-miR-4756-5p, hsa-miR-6878-5p, hsa-miR-378a-3p, hsa-miR-4511, hsa-miR-6734-3p, hsa-let-7c-5p,
hsa-miR-3689c, hsa-miR-4768-3p, hsa-miR-6809-5p, hsa-miR-2052, hsa-miR-519d-3p, hsa-let-7b-5p, hsa-miR-3194-3p, hsa-miR-106b-5p, hsa-miR-378a-5p, hsa-miR-6742-3p, hsa-miR-744-3p, hsa-miR-520d-5p, hsa-miR-3122, hsa-miR-4716-3p, hsa-miR-940, hsa-miR-6864-3p, hsa-miR-4755-3p, hsa-miR-302f, hsa-miR-6165, hsa-miR-4680-5p, hsa-miR-181b-5p, hsa-miR-7977, hsa-miR-4528, hsa-miR-6086, hsa-miR-3680-3p,
hsa-miR-3908, hsa-miR-766-3p, hsa-miR-4739, hsa-miR-218-5p, hsa-miR-148b-3p, hsa-miR-3667-3p, hsa-miR-1-3p, hsa-miR-1910-3p, hsa-miR-664b-3p, hsa-miR-101-3p, hsa-miR-3141, hsa-miR-20b-5p, hsa-miR-4703-5p, hsa-miR-9-5p, hsa-miR-3689b-3p, hsa-miR-1228-3p, hsa-miR-92a-3p
